voltage-gated monoatomic ion channel activity
Xenopus laevis, Gene Ontology annotations

Enables the transmembrane transfer of an ion by a voltage-gated channel. An ion is an atom or group of atoms carrying an electric charge by virtue of having gained or lost one or more electrons. A voltage-gated channel is a channel whose open state is dependent on the voltage across the membrane in which it is embedded.

Identifier: GO:0005244
Synonyms: voltage gated ion channel activity; voltage-dependent ion channel activity
Parent terms: is a monoatomic ion channel activity; is a voltage-gated channel activity
Child terms with annotated genes: NMDA glutamate receptor activity (7); voltage-gated monoatomic anion channel activity (6); voltage-gated monoatomic cation channel activity (104)
Aspect: molecular function
Evidence codes: IEA electronic annotation

Genes annotated directly (3):
- kcnq2.L (potassium channel, voltage gated KQT-like subfamily Q, member 2 L homeolog): enables, IEA
- tmem37.L (transmembrane protein 37 L homeolog): enables, IEA
- tmem37.S (transmembrane protein 37 S homeolog): enables, IEA

Further genes annotated to more specific terms (116):
- cnga2.L (cyclic nucleotide gated channel alpha 2 L homeolog)
- grin1.S (glutamate ionotropic receptor NMDA type subunit 1 S homeolog)
- kcnab3.L (potassium channel, voltage gated subfamily A regulatory beta subunit 3 L homeolog)
- kcne4.S (potassium channel, voltage gated subfamily E regulatory beta subunit 4 S homeolog)
- kcng2.S (potassium channel, voltage gated modifier subfamily G, member 2 S homeolog)
- kcnh3.L (potassium channel, voltage gated eag related subfamily H, member 3 L homeolog)
- cacna1b.S (calcium channel, voltage-dependent, N type, alpha 1B subunit S homeolog)
- kcnf1.S (potassium channel, voltage gated modifier subfamily F, member 1 S homeolog)
- cnga3.L (cyclic nucleotide gated channel alpha 3 L homeolog)
- cacng4.S (calcium channel, voltage-dependent, gamma subunit 4 S homeolog)
- kcnj3.S (potassium inwardly rectifying channel subfamily J member 3 S homeolog)
- vdac3.L (voltage-dependent anion channel 3 L homeolog)
- kcnq1.S (potassium channel, voltage gated KQT-like subfamily Q, member 1 S homeolog)
- kcnj21.S (potassium inwardly rectifying channel subfamily J member 21 S homeolog)
- kcnc1.S (potassium channel, voltage gated Shaw related subfamily C, member 1 S homeolog)
- kcnj11.L (potassium inwardly rectifying channel subfamily J member 11 L homeolog)
- cacnb1.L (calcium channel, voltage-dependent, beta 1 subunit L homeolog)
- kcna3.L (potassium channel, voltage gated shaker related subfamily A, member 3 L homeolog)
- vdac2.S (voltage-dependent anion channel 2 S homeolog)
- kcnj2.L (potassium inwardly rectifying channel subfamily J member 2 L homeolog)
- cacnb1.S (calcium channel, voltage-dependent, beta 1 subunit S homeolog)
- kcnj16.S (potassium inwardly rectifying channel subfamily J member 16 S homeolog)
- cacnb4.L (calcium channel, voltage-dependent, beta 4 subunit L homeolog)
- clcn6.L (chloride channel, voltage-sensitive 6 L homeolog)
- kcnj15.L (potassium inwardly rectifying channel subfamily J member 15 L homeolog)
- cacnb2.L (calcium channel, voltage-dependent, beta 2 subunit L homeolog)
- hvcn1.L (hydrogen voltage gated channel 1 L homeolog)
- kcnc2.S (potassium channel, voltage gated Shaw related subfamily C, member 2 S homeolog)
- kcna7.L (potassium channel, voltage gated shaker related subfamily A, member 7 L homeolog)
- kcnj9.L (potassium inwardly rectifying channel subfamily J member 9 L homeolog)
- cacnb4.S (calcium channel, voltage-dependent, beta 4 subunit S homeolog)
- kcnj10.L (potassium inwardly rectifying channel subfamily J member 10 L homeolog)
- kcna10.L (potassium channel, voltage gated shaker related subfamily A, member 10 L homeolog)
- kcnj1.S (potassium inwardly rectifying channel subfamily J member 1 S homeolog)
- kcnq1.L (potassium channel, voltage gated KQT-like subfamily Q, member 1 L homeolog)
- kcnj8.S (potassium inwardly rectifying channel subfamily J member 8 S homeolog)
- vdac1.L (voltage-dependent anion channel 1 L homeolog)
- kcnd3.L (potassium channel, voltage gated Shal related subfamily D, member 3 L homeolog)
- hvcn1.S (hydrogen voltage gated channel 1 S homeolog)
- kcnh5.L (potassium voltage-gated channel subfamily H member 5 L homeolog)
- kcnj16.L (potassium inwardly rectifying channel subfamily J member 16 L homeolog)
- grin2a.L (glutamate receptor, ionotropic, N-methyl D-aspartate 2A L homeolog)
- kcnb1.S (potassium channel, voltage gated Shab related subfamily B, member 1 S homeolog)
- kcnj5.S (potassium inwardly rectifying channel subfamily J member 5 S homeolog)
- kcnq4.S (potassium channel, voltage gated KQT-like subfamily Q, member 4 S homeolog)
- kcnj14.S (potassium inwardly rectifying channel subfamily J member 14 S homeolog)
- kcnab2.S (potassium channel, voltage gated subfamily A regulatory beta subunit 2 S homeolog)
- kcne5.L (potassium channel, voltage gated subfamily E regulatory beta subunit 5 L homeolog)
- clcn5.L (chloride channel, voltage-sensitive 5 L homeolog)
- grin2a.S (glutamate receptor, ionotropic, N-methyl D-aspartate 2A S homeolog)
- kcnj21.L (potassium inwardly rectifying channel subfamily J member 21 L homeolog)
- kcnb2.S (potassium channel, voltage gated Shab related subfamily B, member 2 S homeolog)
- cacng4.L (calcium channel, voltage-dependent, gamma subunit 4 L homeolog)
- kcna2.L (potassium channel, voltage gated shaker related subfamily A, member 2 L homeolog)
- cacnb3.L (calcium channel, voltage-dependent, beta 3 subunit L homeolog)
- kcng2.L (potassium channel, voltage gated modifier subfamily G, member 2 L homeolog)
- kcnh4.L (potassium channel, voltage gated eag related subfamily H, member 4 L homeolog)
- kcnj8.L (potassium inwardly rectifying channel subfamily J member 8 L homeolog)
- kcnj5.L (potassium inwardly rectifying channel subfamily J member 5 L homeolog)
- kcnab3.S (potassium channel, voltage gated subfamily A regulatory beta subunit 3 S homeolog)
- kcng4.L (potassium channel, voltage gated modifier subfamily G, member 4 L homeolog)
- kcna1.S (potassium channel, voltage gated shaker related subfamily A, member 1 S homeolog)
- cacnb2.S (calcium channel, voltage-dependent, beta 2 subunit S homeolog)
- kcnv1.L (potassium channel, voltage gated modifier subfamily V, member 1 L homeolog)
- kcnj12.L (potassium inwardly rectifying channel subfamily J member 12 L homeolog)
- kcnd1.S (potassium channel, voltage gated Shal related subfamily D, member 1 S homeolog)
- kcnj14.L (potassium inwardly rectifying channel subfamily J member 14 L homeolog)
- grin2c.L (glutamate receptor, ionotropic, N-methyl D-aspartate 2C L homeolog)
- kcnj13.S (potassium inwardly rectifying channel subfamily J member 13 S homeolog)
- kcnj11.S (potassium inwardly rectifying channel subfamily J member 11 S homeolog)
- grin2b.L (glutamate receptor, ionotropic, N-methyl D-aspartate 2B L homeolog)
- kcng3.S (potassium channel, voltage gated modifier subfamily G, member 3 S homeolog)
- kcne1.L (potassium channel, voltage gated subfamily E regulatory beta subunit 1 L homeolog)
- kcnab1.L (potassium channel, voltage gated subfamily A regulatory beta subunit 1 L homeolog)
- kcnj2.S (potassium inwardly rectifying channel subfamily J member 2 S homeolog)
- kcna6.L (potassium channel, voltage gated shaker related subfamily A, member 6 L homeolog)
- snap25.L (synaptosome associated protein 25kDa L homeolog)
- ncs1.L (neuronal calcium sensor 1 L homeolog)
- vdac1.S (voltage-dependent anion channel 1 S homeolog)
- grin2b.S
- kcnab2.L (potassium channel, voltage gated subfamily A regulatory beta subunit 2 L homeolog)
- kcnd3.S (potassium channel, voltage gated Shal related subfamily D, member 3 S homeolog)
- kcng3.L (potassium channel, voltage gated modifier subfamily G, member 3 L homeolog)
- cacna1i.L (calcium channel, voltage-dependent, T type, alpha 1I subunit L homeolog)
- cacna1c.S (calcium channel, voltage-dependent, L type, alpha 1C subunit S homeolog)
- kcna7.S (potassium channel, voltage gated shaker related subfamily A, member 7 S homeolog)
- kcnh5.S (potassium voltage-gated channel subfamily H member 5 S homeolog)
- kcna4.S (potassium voltage-gated channel subfamily A member 4 S homeolog)
- kcna2.S (potassium channel, voltage gated shaker related subfamily A, member 2 S homeolog)
- kcna6.S (potassium channel, voltage gated shaker related subfamily A, member 6 S homeolog)
- kcnj15.S (potassium inwardly rectifying channel subfamily J member 15 S homeolog)
- kcnj22.L (potassium inwardly rectifying channel subfamily J member 22 L homeolog)
- kcnc3.L (potassium channel, voltage gated Shaw related subfamily C, member 3 L homeolog)
- kcna5.L (potassium channel, voltage gated shaker related subfamily A, member 5 L homeolog)
- kcnk15.S (potassium channel, two pore domain subfamily K, member 15 S homeolog)
- cacng1.S (calcium channel, voltage-dependent, gamma subunit 1 S homeolog)
- kcne2.L (potassium channel, voltage gated subfamily E regulatory beta subunit 2 L homeolog)
- kcnj10.S (potassium inwardly rectifying channel subfamily J member 10 S homeolog)
- kcne3.S (potassium channel, voltage gated subfamily E regulatory beta subunit 3 S homeolog)
- kcnh6.S (potassium channel, voltage gated eag related subfamily H, member 6 S homeolog)
- grin1.L (glutamate ionotropic receptor NMDA type subunit 1 L homeolog)
- kcna3.S (potassium channel, voltage gated shaker related subfamily A, member 3 S homeolog)
- kcns3.S (potassium voltage-gated channel, modifier subfamily S, member 3 S homeolog)
- kcnab1.S (potassium channel, voltage gated subfamily A regulatory beta subunit 1 S homeolog)
- kcns1.L (potassium voltage-gated channel, modifier subfamily S, member 1 L homeolog)
- cacna1s.S (calcium channel, voltage-dependent, L type, alpha 1S subunit S homeolog)
- kcna1.L (potassium channel, voltage gated shaker related subfamily A, member 1 L homeolog)
- cacnb3.S (calcium channel, voltage-dependent, beta 3 subunit S homeolog)
- kcna10.S (potassium channel, voltage gated shaker related subfamily A, member 10 S homeolog)
- kcnj1.L (potassium inwardly rectifying channel subfamily J member 1 L homeolog)
- cacng1.L (calcium channel, voltage-dependent, gamma subunit 1 L homeolog)
- kcng4.S (potassium channel, voltage gated modifier subfamily G, member 4 S homeolog)
- kcnv2.L (potassium channel, voltage gated modifier subfamily V, member 2 L homeolog)
- kcnf1.L (potassium channel, voltage gated modifier subfamily F, member 1 L homeolog)
- snap25.S (synaptosome associated protein 25kDa S homeolog)
- kcnj12.S (potassium inwardly rectifying channel subfamily J member 12 S homeolog)
